Organism: Homo sapiens
Source: MSigDB C2, Enrichment Map gene sets

Genes (12):
CDKN2A MDM2 MYC PIK3CA PIK3R1 POLR1A POLR1C POLR1D RAC1 RB1 TBX2 TWIST1

Pathway: BIOCARTA_ARF_PATHWAY
